GO term: 3-dehydrosphinganine reductase activity
Species: Gallus gallus
Database: Gene Ontology annotations
Description: Catalysis of the reaction: NADP+ + sphinganine = 3-dehydrosphinganine + H+ + NADPH.
Identifier: GO:0047560
Parent terms: is a oxidoreductase activity, acting on the CH-OH group of donors, NAD or NADP as acceptor
Aspect: molecular function
Evidence codes: IBA biological aspect of ancestor; IEA electronic annotation

Genes annotated directly (1):
- KDSR (3-ketodihydrosphingosine reductase): enables, IEA; IBA
